Organism: Homo sapiens
Source: Harmonizome dataset GO Biological Process Annotations 2023
Set type: biological process
Association: gene-biological process associations from curated gene annotations
Measurement: association by literature curation

Genes (14):
- CFH (complement factor H)
- ZP4 (zona pellucida glycoprotein 4)
- CXCL13 (C-X-C motif chemokine ligand 13)
- SUSD4 (sushi domain containing 4)
- CCR7 (C-C motif chemokine receptor 7)
- C1QBP (complement C1q binding protein)
- PHB2 (prohibitin 2)
- CR1L (complement C3b/C4b receptor 1 like)
- CD55 (CD55 molecule (Cromer blood group))
- SPNS2 (SPNS lysolipid transporter 2, sphingosine-1-phosphate)
- ZP3 (zona pellucida glycoprotein 3)
- FCGR2B (Fc gamma receptor IIb)
- GATA6 (GATA binding protein 6)
- CD59 (CD59 molecule (CD59 blood group))

Gene set: regulation of humoral immune response
Any process that modulates the frequency, rate, or extent of a humoral immune response. (Gene Ontology, GO_0002920)
Link: http://amigo.geneontology.org/amigo/term/GO_0002920
